embryonic cell line
Homo sapiens, TISSUES (Jensen lab), knowledge channel; confidence from 1 to 5

Identifier: BTO:0000669
Child terms with annotated genes: embryonic carcinoma cell line (10); embryonic fibroblast cell line (1)
Aspect: BrendaTissueOBO

Genes annotated directly: confidence 4, UniProtKB-RC (11):
ACYP1, BRD9, ERO1A, TLN1, ZNF501, GRAMD4, SFRP1, ARL8B, NR6A1, GCNT2, COPE
